# olfactory behavior

Organism: Canis lupus familiaris
Source: Gene Ontology annotations
Aspect: biological process
Evidence codes: IBA biological aspect of ancestor; IEA electronic annotation

The behavior of an organism in response to an odor.

Genes annotated directly (2):
- CFAP69 (cilia and flagella associated protein 69): involved in, IBA; IEA
- SHANK1 (SH3 and multiple ankyrin repeat domains 1): involved in, IEA

Further genes annotated to more specific terms (1):
- ADCY3 (adenylate cyclase 3)

Identifier: GO:0042048
Synonyms: behavioral response to scent; behavioral response to smell; behavioural response to odour; behavioural response to scent; behavioural response to smell; olfactory behaviour
Parent terms: is a chemosensory behavior
Child terms with annotated genes: olfactory learning (1)
